GO term: amylin receptor complex 3
Species: Bos taurus
Database: Gene Ontology annotations
Description: A G protein-coupled receptor complex that serves as a receptor for amylin polypeptide (AMY) and consists of a calcitonin receptor (CTR/CALCR) and a receptor activity-modifying protein (RAMP) 3. Amylin receptor complex 3 (AMY3) also serves as a receptor for the amyloid-beta complex. Ligand binding to AMY3 results in increased cytosolic calcium ion levels and in activation on multiple intracellular signaling pathways.
Identifier: GO:0150058
Synonyms: AMY3 complex
Parent terms: is a amylin receptor complex
Aspect: cellular component
Evidence codes: IEA electronic annotation

Genes annotated directly (1):
- RAMP3 (receptor activity modifying protein 3): part of, IEA
